Granuloma Inguinale
Homo sapiens, Enrichr library Rare Diseases AutoRIF ARCHS4 Predictions

Set type: genes associated with a disease
Resource: https://amp.pharm.mssm.edu/geneshot/

Genes (200):
ABCA7, ABTB1, AC018755.18, ADAM8, ADCY7, ADGRE3, ADGRE5, ADGRG3, AKNA, ALOX5, AOAH, APBB1IP, APOBR, AQP9, ARAP1, ARHGAP25, ARHGAP27, ARHGAP30, ARHGAP4, ARHGAP45, ARHGAP9, ARHGEF1, ARRB2, ATG16L2, ATP2A3,
BCL6, BTN3A1, CCDC88B, CCR3, CD37, CD3E, CD53, CDC42SE1, CEACAM3, CFP, CHST15, CLEC7A, CORO1A, CORO7, CPPED1, CSF2RB, CSF3R, CSK, CTSS, CXCR1, CXCR2, CYBC1, CYTH1, CYTH4, DENND1C,
DOCK2, DOCK8, DOK3, DPEP2, EFHD2, EVI2B, FCGR3B, FFAR2, FGD3, FGL2, FGR, FMNL1, FPR1, FPR2, FRAT1, FYB1, GBP2, GIMAP1-GIMAP5, GLT1D1, GMIP, GPSM3, GRK2, GRK6, HCK, HCLS1,
HLA-A, HLA-C, HLA-E, HRH2, ICAM3, IKZF1, IL10RA, IL16, IL17RA, IL6R, IRF1, ITGAL, ITGAX, ITM2B, JAK3, JAML, KLF13, LAPTM5, LCP1, LILRA1, LILRA2, LILRA6, LILRB3, LIMD2, LITAF,
LRCH4, LRRC25, LSP1, LYN, MMP25, MNDA, MOB3A, MPEG1, MX2, MXD1, MYD88, MYO1F, MYO1G, NADK, NBEAL2, NCF1, NCF1B, NCF1C, NCF2, NCF4, NCKAP1L, NFAM1, NLRC5, NLRP1, NOD2,
OSCAR, P2RY13, PIK3CD, PIK3R5, PLCB2, PPM1M, PPP1R18, PRKCD, PSD4, PSTPIP1, PTAFR, PTK2B, PTPN6, PTPRC, R3HDM4, RAC2, RASAL3, RASGRP2, RASGRP4, RASSF2, RASSF5, RGS14, RIN3, RIPOR2, RNF149,
RNF166, RPS6KA1, SASH3, SECTM1, SELPLG, SH3BP1, SHKBP1, SIGLEC14, SIGLEC5, SIGLEC9, SIPA1, SIRPB1, SIRPB2, SMAP2, SORL1, SPI1, SSH2, STAT5B, STAT6, STXBP2, SUN2, TAGAP, TAP1, TBC1D10C, TCIRG1,
TFEB, THEMIS2, TLR1, TLR2, TLR6, TLR8, TMC6, TMC8, TMEM154, TMEM71, TNFRSF10C, TNFRSF1B, TRANK1, TRAPPC14, TREML2, TXNIP, UNC13D, VASP, VNN2, VSIR, WAS, WIPF1, XPO6, YPEL3, ZDHHC18
